Renal corticomedullary cysts
Homo sapiens, DisGeNET, all sources

UMLS: C1968619
Class: Disease or Syndrome

Score 0.1 to 0.3 (8):
- MUC1 (mucin 1, cell surface associated)
- NPHP1 (nephrocystin 1)
- UMOD (uromodulin)
- NPHP3 (nephrocystin 3)
- XPNPEP3 (X-prolyl aminopeptidase 3)
- TMEM67 (transmembrane protein 67)
- NPHP4 (nephrocystin 4)
- CRB2 (crumbs cell polarity complex component 2)
